Episodic ataxia type 1
Homo sapiens, Orphanet rare diseases and associated genes

A frequent form of Hereditary episodic ataxia characterized by brief episodes of ataxia, neuromyotonia, and continuous interictal myokymia.

Identifier: ORPHA:37612
Parent terms: is a Neurological channelopathy of the central nervous system due to a genetic potassium channel defect; is a Monogenic disease with epilepsy; is a Hereditary episodic ataxia

Associated genes (1):
- KCNA1 (potassium voltage-gated channel subfamily A member 1): disease-causing germline mutation(s), PMID:20301785
